Set: cytoplasmic part
Species: Homo sapiens
Database: Harmonizome dataset LOCATE Curated Protein Localization Annotations
Description: Any constituent part of the cytoplasm, all of the contents of a cell excluding the plasma membrane and nucleus, but including other subcellular structures. (Gene Ontology, GO_0044444)
Link: http://locate.imb.uq.edu.au/searchpages/HumanGO:0044444.shtml
Set type: cellular component
Association: protein-cellular component associations from low-throughput or high-throughput protein localization assays
Measurement: association by data aggregation

Genes (2487):
A1CF, A4GALT, A4GNT, AADAC, AADAT, AASS, ABAT, ABCA2, ABCA5, ABCA7, ABCB10, ABCB6, ABCB7, ABCB8, ABCB9, ABCC1, ABCC9, ABCD1, ABCD2, ABCD3, ABCD4, ABCE1, ABCF2, ABCG1, ABCG5,
ABCG8, ABHD10, ABHD11, ABHD14A, ABL1, ABO, ACAA1, ACAA2, ACACB, ACAD11, ACAD8, ACAD9, ACADM, ACADS, ACADSB, ACADVL, ACAT2, ACBD5, ACER1, ACER2, ACER3, ACO2, ACOT2, ACOT4, ACOT7,
ACOT8, ACOT9, ACOX1, ACOX2, ACOX3, ACP2, ACP5, ACRV1, ACSBG1, ACSL1, ACSL3, ACSL4, ACSL5, ACSL6, ACSM1, ACSM2B, ACSM3, ACSM5, ACSS1, ACTB, ACTN4, ADAM10, ADAM12, ADAM19, ADAMTS1,
ADCY3, ADCYAP1, ADD1, ADGRF5, ADGRL4, ADORA3, ADRA2C, ADRB2, AFG2A, AFG3L1P, AFG3L2, AGA, AGAP1, AGAP2, AGK, AGMAT, AGPAT5, AGPS, AGR3, AHCYL1, AHSA1, AIFM1, AIFM2, AIFM3, AK2,
AK3, AK4, AKAP1, AKAP10, AKAP11, AKAP9, AKR1A1, AKR7A2, AKT1S1, ALAS1, ALAS2, ALDH18A1, ALDH1B1, ALDH2, ALDH3A1, ALDH3A2, ALDH4A1, ALDH5A1, ALDH6A1, ALG1, ALG10, ALG12, ALG2, ALG5, ALG6,
ALG8, ALG9, ALOX15B, ALOX5AP, ALS2, ALS2CL, AMACR, AMBN, AMFR, AMT, ANK2, ANKFY1, ANKRD13C, ANKRD27, ANO5, ANTXR2, ANXA10, ANXA2, ANXA4, ANXA5, ANXA6, ANXA7, AOAH, AP1AR, AP1B1,
AP1G1, AP1G2, AP1M1, AP1M2, AP1S1, AP1S2, AP1S3, AP2A1, AP3B1, AP3B2, AP3D1, AP3M2, AP3S1, AP3S2, AP4B1, AP4E1, AP4M1, AP4S1, APAF1, APBA2, APBA3, APBB1, APC2, APEX1, APEX2,
APH1A, APH1B, APLP1, APOA5, APOC1, APOM, APP, APPBP2, APPL1, APPL2, AQP2, AQP4, AQP5, AQP6, ARAF, ARAP1, ARB2A, ARC, ARCN1, ARF1, ARF2P, ARF4, ARF5, ARF6, ARFGAP1,
ARFGEF1, ARFGEF2, ARFIP1, ARG2, ARHGAP32, ARHGAP4, ARHGDIG, ARL1, ARL2, ARL2BP, ARRB1, ARRB2, ARSA, ARSB, ARSD, ARSF, ARSG, ARSL, ART1, ASAH1, ASAH2, ASAP2, ASGR1, ASGR2, ASIC3,
ASPA, ASPH, ASRGL1, ATF6, ATF6B, ATG9A, ATL1, ATM, ATP1A1, ATP1B3, ATP2A1, ATP2A2, ATP2A3, ATP2C1, ATP5F1A, ATP5F1B, ATP5F1C, ATP5F1D, ATP5IF1, ATP5MC1, ATP5MC2, ATP5MC3, ATP5ME, ATP5MF, ATP5MG,
ATP5MJ, ATP5PB, ATP5PF, ATP5PO, ATP6AP1, ATP6V0A1, ATP6V0C, ATP6V1A, ATP6V1B2, ATP6V1E1, ATP6V1G1, ATP6V1G2, ATP7A, ATP7B, ATPAF1, ATPAF2, ATRAID, AUH, AVPR1B, AVPR2, AWAT1, AZU1, B3GALNT1, B3GALNT2, B3GALT1,
B3GALT2, B3GALT4, B3GALT6, B3GAT2, B3GAT3, B3GLCT, B3GNT1, B3GNT2, B3GNT3, B3GNT4, B3GNT5, B3GNT7, B4GALNT1, B4GALNT2, B4GALNT3, B4GALNT4, B4GALT1, B4GALT2, B4GALT3, B4GALT4, B4GALT5, B4GALT6, B4GALT7, BAAT, BACE1,
BACE2, BAD, BANP, BAX, BBC3, BCAP29, BCAP31, BCAR1, BCAT2, BCKDHA, BCKDHB, BCKDK, BCL2, BCL2A1, BCL2L1, BCL2L10, BCL2L11, BCL2L13, BCL2L14, BCL2L2, BCS1L, BDKRB2, BDNF, BECN1, BEST1,
BET1, BET1L, BFAR, BGN, BHMT2, BICD1, BICD2, BID, BIK, BIN3, BIRC6, BLK, BLMH, BLOC1S5, BLOC1S6, BLZF1, BMF, BNC1, BNIP3, BNIP3L, BOK, BRCA1, BRI3, BRMS1, BSCL2,
BST2, BTBD19, C1GALT1, C1QBP, C1QTNF3, C3, CA2, CA5A, CA5B, CABLES1, CABP1, CABP2, CABP4, CACNA1E, CACNA1F, CADPS, CADPS2, CALR, CALR3, CALU, CALY, CAMK1G, CAMKK2, CAMLG, CAMP,
CANX, CAPG, CAPRIN2, CASKIN1, CASP2, CASP3, CASP4, CASP7, CASP8, CASP9, CASQ1, CAT, CAV1, CAV2, CAV3, CAVIN2, CBFA2T3, CBY1, CCAR2, CCDC3, CCDC39, CCDC90B, CCDC91, CCHCR1, CCKBR,
CCN2, CCNA2, CCNB2, CCR3, CCT4, CD14, CD151, CD1C, CD1E, CD207, CD209, CD22, CD320, CD3E, CD3G, CD4, CD63, CD68, CD74, CD81, CD93, CD99L2, CDC23, CDIPT, CDK5,
CDS1, CDS2, CEL, CELSR2, CEND1, CEP89, CERK, CERKL, CERS1, CERS5, CERS6, CES1, CES2, CFAP410, CFAP46, CFAP91, CFH, CFTR, CGB3, CH25H, CHGA, CHIC2, CHKA, CHKB, CHMP3,
CHMP4A, CHN2, CHRM2, CHRNG, CHST12, CHST14, CHST2, CHST3, CHST4, CHST9, CIDEB, CIMAP1A, CISD2, CKB, CKMT1A, CLASP2, CLC, CLCC1, CLCN3, CLCN5, CLCN7, CLDN5, CLEC4D, CLGN, CLIC5,
CLINT1, CLIP1, CLN3, CLN6, CLN8, CLPP, CLPX, CLSTN2, CLSTN3, CLTA, CLTB, CLTC, CMA1, CNBP, CNIH4, CNP, CNST, CNTN1, COA6, COG1, COG5, COG6, COG7, COMMD1, COMT,
COPA, COPB1, COPB2, COPE, COPG1, COPG2, COPZ2, COQ2, COQ4, COQ6, COQ7, COQ8A, CORO7, COX10, COX11, COX15, COX16, COX18, COX4I1, COX4I2, COX5A, COX6A2, COX6B1P3, COX6C, COX7A2,
COX7A2L, COX7B, COX7B2, COX7C, COX8C, COXFA4, CP, CPA3, CPD, CPE, CPED1, CPNE1, CPNE6, CPT1B, CPT1C, CPT2, CRAT, CREB3, CREB3L1, CREB3L3, CREG1, CRELD1, CRISPLD2, CROT, CRY1,
CS, CSF1R, CSNK1A1, CSNK1D, CST7, CTBS, CTNS, CTSA, CTSB, CTSC, CTSD, CTSE, CTSF, CTSG, CTSH, CTSK, CTSL, CTSO, CTSS, CTSV, CTSW, CTSZ, CUBN, CUL3, CUL4B,
CUX1, CXCL14, CXCL5, CYB561, CYB5A, CYB5B, CYB5R3, CYB5R4, CYBA, CYC1, CYCS, CYP11A1, CYP11B1, CYP11B2, CYP17A1, CYP19A1, CYP1A1, CYP1A2, CYP1B1, CYP24A1, CYP26A1, CYP26B1, CYP27A1, CYP27B1, CYP2A13,
CYP2A6, CYP2B6, CYP2C18, CYP2C19, CYP2C8, CYP2C9, CYP2D6, CYP2E1, CYP2F1, CYP2S1, CYP39A1, CYP3A4, CYP3A43, CYP3A7, CYP46A1, CYP4A11, CYP4B1, CYP4F11, CYP4F8, CYP4Z1, CYP51A1, CYP7A1, CYP7B1, CYP8B1, CYTH1,
CYTH2, DAD1, DAO, DAP3, DAPK2, DBI, DBT, DCT, DCTN2, DCTN6, DDO, DDOST, DDX28, DDX3X, DECR1, DECR2, DEFA4, DEFA5, DEFA6, DEPP1, DERL1, DERL2, DERL3, DGKD, DGKH,
DGLUCY, DGUOK, DHCR24, DHCR7, DHDDS, DHODH, DHRS1, DHRS4, DIABLO, DIAPH2, DICER1, DIO1, DISC1, DLD, DLG3, DLL1, DLST, DMAC2L, DMBT1, DMGDH, DMXL2, DNAJA1, DNAJA3, DNAJB11, DNAJB9,
DNAJC10, DNAJC14, DNAJC30, DNAJC5, DNASE1, DNASE1L1, DNASE1L2, DNASE1L3, DNASE2, DNM1, DNM1L, DNMBP, DOC2A, DPAGT1, DPM2, DPM3, DPP7, DPY19L2P2, DPYSL2, DPYSL3, DRD1, DRD3, DSC1, DSE, DTNBP1,
DUOX1, DUOX2, DUOXA2, DUT, DYNC1H1, DYNC1LI1, DYNC2H1, DYNC2LI1, EBP, ECH1, ECHS1, ECI1, ECI2, ECM2, ECSIT, EDAR, EDEM1, EDEM3, EDNRB, EEA1, EEF1AKMT3, EGFL8, EGFR, EHD1, EHD3,
EHD4, EHHADH, EIF2AK3, EIF3E, ELANE, ELN, ELOVL4, ELP3, EMD, EMID1, ENTPD4, ENTPD5, ENTPD6, ENTPD7, EPHA5, EPHX1, EPHX2, EPM2A, EPN1, EPN2, EPO, EPOR, EPS15, ERAP1, ERAP2,
ERC1, ERG28, ERGIC3, ERLIN2, ERN1, ERN2, ERO1A, ERO1B, ERP29, ERP44, ESRRA, ETF1, ETFA, ETFB, ETHE1, ETNPPL, EXOC5, EXT1, EXT2, EXTL1, F13B, F2R, F2RL1, F2RL2, F5,
F9, FAAH, FABP5, FAHD1, FAIM2, FAM170A, FAM193A, FAM223A, FAM3A, FAR2, FARS2, FASN, FASTK, FASTKD4, FATE1, FCAMR, FCER1A, FCGRT, FDFT1, FDPS, FDX1, FDXR, FECH, FGB, FGD1,
FGF22, FGFR2, FGFR3, FGFRL1, FGG, FH, FHL2, FHL3, FIBP, FIG4, FIS1, FKBP10, FKBP14, FKBP2, FKBP7, FKBP8, FKBP9, FKRP, FKTN, FLOT1, FLOT2, FLT3, FMC1-LUC7L2, FMO2, FMO3,
FN1, FNDC4, FNDC5, FOS, FOXRED1, FPGS, FPR1, FRAS1, FTCD, FUCA2, FUNDC2, FURIN, FUT1, FUT2, FUT3, FUT4, FUT6, FUT7, FUT8, FUT9, FXN, FXYD6-FXYD2, G6PC1, G6PD, GAA,
GABARAP, GAD1, GAK, GAL, GAL3ST1, GAL3ST4, GALC, GALNT1, GALNT10, GALNT12, GALNT14, GALNT15, GALNT17, GALNT3, GALNT6, GALNTL5, GANAB, GASK1B, GATD3, GATM, GBA1, GBF1, GC, GCAT, GCC2,
GCDH, GCK, GCNT1, GCNT2, GCNT3, GCNT4, GDI2, GFER, GFM1, GFM2, GGA1, GGA2, GGA3, GGH, GHITM, GHRL, GIMAP4, GIMAP5, GIMAP7, GIT2, GK, GK2, GKN1, GLA, GLB1,
GLCE, GLG1, GLIPR2, GLOD4, GLRX2, GLRX5, GLS2, GLUD2, GLUL, GLYAT, GM2A, GNAI1, GNAI2, GNAL, GNAQ, GNAZ, GNLY, GNPAT, GNPNAT1, GNPTG, GNS, GOLGA3, GOLGA4, GOLGA5, GOLGA6B,
GOLGA7, GOLGA8A, GOLGA8B, GOLIM4, GOLM1, GOLPH3, GOLPH3L, GOLT1B, GOPC, GORASP1, GORASP2, GOSR1, GOSR2, GOT1L1, GOT2, GP2, GPAA1, GPAM, GPAT3, GPC2, GPD2, GPER1, GPNMB, GPR143, GPR68,
GPR85, GPRC5A, GPRC5C, GPS1, GPT, GPT2, GRB10, GRB14, GRIA2, GRIK5, GRIN1, GRIPAP1, GRK3, GRK4, GRM1, GRM8, GRPEL1, GRPEL2, GSN, GSPT1, GSR, GSTA4, GSTK1, GSTZ1, GUK1,
GUSB, GZMH, GZMK, GZMM, H6PD, HACD2, HACL1, HADHA, HAGH, HAO1, HAO2, HAP1, HARS2, HASPIN, HAX1, HCK, HERPUD1, HEXA, HEXB, HHATL, HIBADH, HIGD1A, HINT2, HIP1, HIP1R,
HK2, HLA-A, HLA-DMA, HLA-DMB, HLA-DOA, HLA-DOB, HLA-DQB2, HLA-DRA, HLA-DRB1, HLA-DRB5, HLA-G, HLCS, HM13, HMGCL, HMGCR, HMGCS2, HMMR, HMOX1, HMOX2, HNRNPK, HOMER1, HOMER2, HOMER3, HOOK3, HPSE,
HRAS, HS2ST1, HS3ST6, HS6ST1, HS6ST3, HSCB, HSD11B1, HSD17B1, HSD17B12, HSD17B2, HSD17B4, HSD17B6, HSD3B1, HSD3B2, HSD3B7, HSH2D, HSP90AB1, HSP90B1, HSPA13, HSPA4, HSPA9, HSPD1, HTR2A, HTR3A, HTR4,
HTRA2, HTT, HYAL2, HYOU1, IAPP, IARS1, IARS2, ICA1, ICMT, IDE, IDH2, IDH3A, IDH3B, IDH3G, IDI1, IDS, IDUA, IER3, IER3IP1, IFI27, IFI30, IFI6, IFITM3, IFNB1, IGF1,
IGF2R, IGSF1, IL15, IL15RA, IL24, IL4I1, IL6ST, IL9R, IMMT, INHA, INMT, INPP5B, INPP5K, INSIG1, INTS7, IP6K2, IPO4, IQCE, IQCN, IQUB, IRAG1, IRAG2, IRAK1, ISCA1, ISCU,
ISY1-RAB43, ITCH, ITGA10, ITGAL, ITGAM, ITGAX, ITGB1, ITGB1BP2, ITGB5, ITM2A, ITM2C, ITPR3, ITSN1, ITSN2, IVD, JAKMIP1, JKAMP, JPH1, JPH2, JPH3, KALRN, KCNA2, KCNA6, KCNC3, KCNG3,
KCNG4, KCNH2, KCNIP3, KCNIP4, KCNJ11, KCNJ8, KCNK1, KCNN1, KCNN2, KCNN3, KCNQ2, KCNRG, KCNV2, KDELR2, KDSR, KGD4, KIF13A, KIF1B, KIF1C, KIF20A, KIF5A, KIF5B, KIFAP3, KIFC3, KLHL27,
KLK13, KMO, KRAS, KRT8, KTN1, KYAT1, L2HGDH, LACTB, LAMP1, LAMP2, LAMTOR2, LAMTOR3, LAP3, LAPTM4A, LAPTM4B, LARGE1, LAT, LCLAT1, LCN2, LCTL, LDHD, LDLR, LDLRAP1, LEMD3, LETM1,
LFNG, LGMN, LIAS, LIFR, LIG3, LIMK1, LIMK2, LIPA, LIPT1, LMAN1, LMAN2, LMAN2L, LMBR1L, LMTK1, LMTK2, LNPEP, LONP1, LONP2, LPGAT1, LRIT1, LRP6, LRPAP1, LRRC8C, LRRN3, LSG1,
LSS, LST1, LTC4S, LTK, LYPLA1, LYSMD3, LYST, LYZL2, M6PR, MACF1, MAG, MAGT1, MAL, MALL, MAMDC2, MAN1A1, MAN1A2, MAN1B1, MAN1C1, MAN2A1, MAN2A2, MAN2B1, MANBA, MANEA, MAOA,
MAOB, MAP4K2, MAP6, MAPK8IP3, MARCHF2, MARCHF4, MARCHF8, MARCHF9, MAST3, MBTPS1, MBTPS2, MC2R, MCAT, MCCC2, MCFD2, MCL1, MCOLN1, MCOLN3, MDH2, ME2, ME3, MECR, MEFV, MESD, MET,
METAP1D, MFN1, MFN2, MFSD8, MGAT1, MGAT2, MGAT3, MGAT4A, MGAT4B, MGAT4D, MGAT5, MGMT, MGST1, MGST2, MGST3, MICA, MICB, MIEF1, MINK1, MIPEP, MLYCD, MMADHC, MMD, MME, MMEL1,
MMGT1, MMP14, MMP16, MMP23B, MOB4, MOGAT2, MOGS, MON1B, MOXD1, MPC2, MPHOSPH9, MPIG6B, MPO, MPV17L, MRAP, MRC2, MRPL1, MRPL10, MRPL11, MRPL12, MRPL13, MRPL14, MRPL15, MRPL16, MRPL17,
MRPL18, MRPL2, MRPL21, MRPL22, MRPL24, MRPL27, MRPL28, MRPL3, MRPL30, MRPL32, MRPL34, MRPL35, MRPL36, MRPL37, MRPL38, MRPL39, MRPL4, MRPL40, MRPL41, MRPL42, MRPL43, MRPL44, MRPL45, MRPL46, MRPL47,
MRPL48, MRPL49, MRPL50, MRPL51, MRPL52, MRPL53, MRPL54, MRPL55, MRPL57, MRPL9, MRPS11, MRPS12, MRPS14, MRPS15, MRPS16, MRPS17, MRPS18C, MRPS2, MRPS21, MRPS23, MRPS24, MRPS25, MRPS26, MRPS27, MRPS30,
MRPS31, MRPS33, MRPS34, MRPS35, MRPS5, MRPS6, MRPS9, MRRF, MRS2, MS4A3, MSLN, MSMB, MSMO1, MSR1, MSRA, MSRB3, MT-ND4L, MT1A, MT3, MTA2, MTARC2, MTCH1, MTCP1, MTERF1, MTFMT,
MTFP1, MTFR1, MTG2, MTHFD1L, MTHFD2, MTHFR, MTHFS, MTIF2, MTIF3, MTMR4, MTMR7, MTO1, MTOR, MTPAP, MTRF1, MTRF1L, MTTP, MTX1, MTX2, MUC1, MUC16, MUC2, MUL1, MUTYH, MX1,
MYADML, MYCBP, MYH11, MYL10, MYO18A, MYO6, MYRIP, N4BP3, NAAA, NAGA, NAGLU, NAGPA, NAGS, NAPA, NAPG, NASP, NAXE, NBEA, NCLN, NCS1, NDFIP1, NDRG1, NDRG2, NDRG4, NDST1,
NDST3, NDUFA1, NDUFA10, NDUFA11, NDUFA2, NDUFA5, NDUFA6, NDUFA7, NDUFA8, NDUFA9, NDUFAB1, NDUFAF1, NDUFAF3, NDUFB1, NDUFB10, NDUFB5, NDUFB7, NDUFB8, NDUFS4, NDUFS5, NDUFS6, NDUFS7, NDUFS8, NDUFV2, NDUFV3,
NECAB3, NEDD9, NEIL2, NEK5, NEU1, NEU4, NF2, NFKB1, NFKBIA, NFS1, NFU1, NHLRC1, NIPSNAP1, NIPSNAP2, NISCH, NLN, NME3, NME4, NME8, NMNAT2, NMNAT3, NNT, NOMO1, NOS3, NOSTRIN,
NOTCH2, NOTCH4, NPC1, NPC2, NPEPPS, NPHP3, NPTX1, NQO1, NR3C1, NR4A1, NRAS, NRBP1, NRGN, NRP1, NRSN2, NSDHL, NSF, NSFL1C, NSG1, NSG2, NT5C1B, NT5C1B-RDH14, NT5C3A, NT5M, NTF3,
NTHL1, NTRK1, NUCB1, NUDT12, NUDT6, NUDT9, NUMB, NUP62, OAS1, OAS2, OAS3, OAT, OCA2, OCIAD1, OCRL, ODAD2, OGDH, OGG1, OGN, OGT, OLFM1, OLFM3, OPA1, OPA3, OPALIN,
OPRK1, ORMDL2, OSBPL2, OSBPL3, OSBPL5, OSBPL7, OTC, OTOR, OXA1L, OXCT1, OXCT2, OXR1, OXSM, P2RX2, P2RX4, P3H2, P4HA1, P4HA2, P4HTM, PACS1, PACS2, PAK1, PAK2, PAK4, PAK5,
PAM, PAM16, PAOX, PAQR7, PAQR8, PARK7, PARL, PARM1, PARP14, PC, PCCA, PCDHA1, PCDHA10, PCDHA11, PCDHA12, PCDHA13, PCDHA2, PCDHA3, PCDHA4, PCDHA5, PCDHA6, PCDHA7, PCDHA8, PCDHA9, PCDHAC1,
PCDHAC2, PCK2, PCLAF, PCSK2, PCSK5, PCSK6, PCYT1B, PDCD6, PDCD6IP, PDE3A, PDE3B, PDE4DIP, PDGFRB, PDHA1, PDHA2, PDHX, PDIA2, PDIA3, PDIA4, PDIA5, PDIA6, PDILT, PDK1, PDK3, PDK4,
PDP1, PDP2, PDPR, PDSS1, PDSS2, PDZD2, PEBP4, PEDS1, PEDS1-UBE2V1, PEMT, PERP, PEX1, PEX10, PEX11A, PEX11B, PEX11G, PEX13, PEX14, PEX16, PEX19, PEX2, PEX26, PEX5, PFKFB2, PGAP1,
PGAP3, PGK1, PGRMC1, PGS1, PHB1, PHKA1, PHLDA1, PHLPP1, PHTF1, PHTF2, PHYH, PHYHIPL, PHYKPL, PI4K2A, PI4K2B, PI4KA, PI4KB, PICALM, PICK1, PIGA, PIGB, PIGH, PIGK, PIGM, PIGN,
PIGO, PIGQ, PIGT, PIGZ, PIK3C2G, PIK3R2, PIKFYVE, PIN4, PIP4K2B, PIP5K1A, PIPOX, PISD, PJA2, PKMYT1, PKN3, PLA2G12A, PLA2G15, PLA2G2A, PLA2G5, PLA2G6, PLCD4, PLCL2, PLD1, PLD2, PLEKHA2,
PLEKHA3, PLEKHA8, PLEKHF2, PLIN2, PLIN3, PLK3, PLN, PLOD2, PLOD3, PLP1, PLP2, PLPBP, PLPP2, PLSCR3, PLXNB3, PMAIP1, PMEL, PMPCA, PNKD, PNPLA6, POFUT2, POFUT3, POGLUT2, POLDIP2, POLG,
POLG2, POLRMT, POM121, POMC, POMT1, POMT2, POR, PPA1, PPA2, PPBP, PPIB, PPIC, PPIF, PPL, PPM1K, PPT1, PPT2, PRCP, PRDX1, PRDX3, PRDX4, PRDX5, PRDX6, PREB, PREP,
PRKACA, PRKCD, PRKCE, PRKCI, PRKCSH, PRKCZ, PRKD1, PRKG1, PRKN, PRLR, PRNP, PRSS16, PRSS33, PRTN3, PSAP, PSAPL1, PSEN1, PSEN2, PSENEN, PSKH1, PSMA4, PSMB8, PSME2, PSMF1, PTCH2,
PTDSS2, PTGES2, PTGFRN, PTGIS, PTGS1, PTGS2, PTN, PTP4A1, PTP4A2, PTP4A3, PTPN1, PTPN2, PTPN21, PTPN9, PTPRN, PTPRR, PTRH2, PTS, PUS1, PXMP4, PXN, PXT1, PYCR1, PYGM, QSOX1,
RAB10, RAB11A, RAB11B, RAB11FIP1, RAB11FIP2, RAB11FIP3, RAB11FIP4, RAB11FIP5, RAB15, RAB1A, RAB1B, RAB21, RAB22A, RAB23, RAB24, RAB25, RAB26, RAB27A, RAB29, RAB2A, RAB2B, RAB31, RAB33B, RAB35, RAB36,
RAB37, RAB3A, RAB3B, RAB3C, RAB3D, RAB3GAP2, RAB40C, RAB43, RAB4A, RAB5A, RAB5B, RAB5C, RAB6A, RAB6B, RAB6C, RAB6D, RAB7B, RAB8A, RAB8B, RAB9A, RABEP1, RABEP2, RABEPK, RAC1, RAMP1,
RAMP2, RAMP3, RAN, RAP1A, RAPGEF1, RAPGEF3, RAPSN, RASGRF1, RASGRF2, RASGRP1, RASGRP3, RASIP1, RASSF9, RBFOX1, RBM12, RBP2, RBSN, RC3H2, RCC1L, RCE1, RCN1, RCN2, RD3, RDH10, RDH11,
RDH14, REEP6, REG1A, RELN, REN, RFNG, RGL3, RGL4, RGMA, RHOB, RHOBTB1, RHOJ, RHOQ, RHOT1, RHOT2, RIDA, RILP, RIMS1, RIN2, RIN3, RIPK3, RNASE4, RNASEH1, RND2, RND3,
RNF115, RNF128, RNF130, RNF144B, RNF170, RNF180, RNF32, RNF5, ROCK1, RPGR, RPH3A, RPH3AL, RPL10, RPN1, RPS6KA4, RPS6KC1, RRAS2, RSAD2, RTN1, RTN2, RTN3, RTN4, RTN4IP1, RTN4R, RUFY1,
RYR1, S100A7, SACM1L, SAR1A, SAR1B, SARS1, SC5D, SCAMP1, SCAMP2, SCAMP3, SCAMP5, SCAP, SCARA3, SCARB2, SCD, SCD5, SCFD1, SCG3, SCG5, SCGB1A1, SCO2, SCP2, SCRG1, SCYL2, SCYL3,
SDCBP, SDF2L1, SDF4, SDHA, SDHB, SDHC, SEBOX, SEC11A, SEC11C, SEC13, SEC14L1, SEC14L3, SEC14L4, SEC22A, SEC22B, SEC22C, SEC23A, SEC23B, SEC23IP, SEC24C, SEC24D, SEC31A, SEC61A1, SEC61G, SEC62,
SEC63, SECISBP2, SECTM1, SEL1L, SELE, SELENBP1, SEMA3B, SEMA4F, SEPTIN4, SEPTIN5, SEPTIN6, SERHL, SERP1, SERPINA1, SERPINB5, SERPINF1, SERPINH1, SET, SFTPB, SFXN1, SFXN3, SGK1, SGK3, SGMS1, SGMS2,
SGPL1, SGPP1, SGPP2, SH3BP5, SH3KBP1, SH3TC2, SHANK1, SHISA5, SHPK, SIDT2, SIGMAR1, SIL1, SIRT3, SIRT5, SIVA1, SLA2, SLAMF7, SLC10A3, SLC10A7, SLC11A1, SLC11A2, SLC16A1, SLC17A5, SLC17A6, SLC18A2,
SLC19A4P, SLC1A5, SLC22A1, SLC22A5, SLC25A1, SLC25A11, SLC25A13, SLC25A14, SLC25A15, SLC25A16, SLC25A17, SLC25A18, SLC25A2, SLC25A20, SLC25A21, SLC25A22, SLC25A23, SLC25A25, SLC25A29, SLC25A3, SLC25A30, SLC25A31, SLC25A35, SLC25A37, SLC25A38P1,
SLC25A4, SLC25A40, SLC25A46, SLC25A47, SLC25A5, SLC25A52, SLC25A53, SLC27A2, SLC27A5, SLC2A11, SLC2A13, SLC2A8, SLC30A2, SLC30A3, SLC30A4, SLC30A5, SLC30A6, SLC30A7, SLC30A8, SLC31A1, SLC31A2, SLC32A1, SLC33A1, SLC35A2, SLC35A3,
SLC35A5, SLC35C1, SLC35D1, SLC35D2, SLC35G2, SLC36A1, SLC37A3, SLC37A4, SLC39A1, SLC39A3, SLC39A6, SLC39A7, SLC39A8, SLC3A2, SLC41A2, SLC4A2, SLC51B, SLC52A1, SLC5A7, SLC6A16, SLC6A3, SLC6A4, SLC6A5, SLC8B1, SLC9A3,
SLC9A6, SLC9A7, SLC9A8, SLIT3, SLN, SMAD5, SMOX, SMPD1, SMPD3, SNAP23, SNAP29, SNAPIN, SNF8, SNN, SNX1, SNX12, SNX13, SNX14, SNX15, SNX16, SNX17, SNX18, SNX2, SNX27, SNX3,
SNX4, SNX5, SNX6, SOAT1, SOAT2, SOD1, SOD2, SORBS2, SORT1, SPACA1, SPAST, SPCS3, SPESP1, SPG21, SPG7, SPHAR, SPIRE1, SPNS1, SPPL2B, SPPL3, SPRY2, SPTLC1, SPTLC2, SQLE, SQOR,
SRD5A1, SRD5A2, SREBF1, SREBF2, SRGN, SRP68, SRPK3, SRPRB, SSBP1, SSPN, SSR2, SSR3, SSR4, SSTR3, ST13, ST3GAL1, ST3GAL2, ST3GAL3, ST3GAL4, ST3GAL5, ST3GAL6, ST6GAL1, ST6GALNAC1, ST8SIA1, ST8SIA2,
ST8SIA3, ST8SIA4, ST8SIA5, ST8SIA6, STAB1, STAM, STAR, STARD3, STARD3NL, STAT3, STAU1, STEAP1, STEAP2, STIM1, STIM2, STK11, STK16, STK26, STMN2, STMN4, STOM, STRA6, STS, STUB1, STX12,
STX16, STX18, STX5, STX6, STX7, STX8, STXBP2, STXBP5, STYK1, SUMF1, SUMF2, SUN2, SUOX, SURF1, SURF4, SV2A, SV2B, SV2C, SVOP, SYN2, SYN3, SYNCRIP, SYNE1, SYNGAP1, SYNGR1,
SYNGR3, SYNJ1, SYNJ2, SYNJ2BP, SYNPR, SYNRG, SYPL1, SYT1, SYT11, SYT13, SYT2, SYT3, SYT4, SYT5, SYT7, SYT9, SYTL2, SYTL5, SYVN1, TAFA1, TAFAZZIN, TAOK2, TAP2, TAPBP, TAPBPL,
TBXAS1, TCAIM, TCL1A, TCTN3, TDRD7, TECR, TERT, TFAM, TFB1M, TFB2M, TFPI2, TG, TGFA, TGOLN2, THG1L, THY1, TIAL1, TIMM10B, TIMM13, TIMM17A, TIMM17B, TIMM21, TIMM22, TIMM23, TIMM44,
TIMM50, TIMM8A, TIMM9, TIMMDC1, TK2, TLCD3B, TLR1, TLR6, TM7SF2, TM9SF1, TM9SF2, TMBIM6, TMED10, TMED3, TMEM117, TMEM126A, TMEM130, TMEM132A, TMEM143, TMEM14B, TMEM14DP, TMEM168, TMEM185A, TMEM186, TMEM187,
TMEM192, TMEM237, TMEM243, TMEM43, TMEM50A, TMEM50B, TMEM9, TMEM91, TMEM98, TMF1, TMLHE, TMPRSS3, TMTC2, TMUB2, TMX1, TNFRSF17, TNFRSF1A, TNFRSF6B, TNFSF10, TNFSF12-TNFSF13, TNFSF13, TNKS, TOLLIP, TOM1, TOM1L1,
TOMM20, TOMM22, TOMM34, TOMM40, TOMM7, TOMM70, TOP1MT, TOP3A, TOP6BL, TOR1A, TOR1AIP1, TOR3A, TP53, TP53INP2, TPM3, TPP1, TPR, TPSB2, TPSD1, TPSG1, TPST1, TPST2, TPTE, TPTE2, TPTE2P2,
TRADD, TRAF7, TRAK1, TRAM1, TRAM2, TRAP1, TRAPPC1, TRAPPC10, TRAPPC2, TRAPPC4, TRAPPC6B, TRAPPC8, TRHR, TRIM13, TRIM14, TRIM23, TRIM37, TRMT1, TRMU, TRNT1, TRPC4AP, TRPV1, TRPV4, TRPV5, TSC2,
TSFM, TSG101, TSHR, TSHZ3, TSNAX, TSNAXIP1, TSPO, TST, TUBA1B, TUBA8, TUFM, TUSC3, TWNK, TXN, TXN2, TXNDC12, TXNDC5, TXNRD2, TYMS, TYRP1, UBE2G1, UBE2G2, UBE2J1, UBE2J2, UBIAD1,
UBQLN1, UCP1, UCP2, UCP3, UGCG, UGGT1, UGT1A1, UGT1A3, UGT1A4, UGT1A6, UGT1A8, UGT1A9, UGT2A1, UGT2B10, UGT2B11, UGT2B17, UGT2B28, UGT2B4, UGT2B7, ULK1, UNC50, UNG, UPK1A, UPK1B, UPK3A,
UPK3B, UQCC1, UQCR11, UQCRC2, UQCRFS1, URI1, USE1, USO1, USP20, USP33, UTP4, UXS1, VAMP1, VAMP2, VAMP7, VAMP8, VCP, VCPIP1, VDAC1, VDAC2, VDAC3, VHL, VKORC1, VKORC1L1, VLDLR,
VMA21, VMP1, VNN2, VOPP1, VPREB3, VPS11, VPS16, VPS18, VPS26A, VPS28, VPS29, VPS33A, VPS35, VPS36, VPS37A, VPS37C, VPS39, VPS41, VPS45, VPS54, VRK2, VTI1B, VWF, WARS2, WDR48,
WDR7, WFIKKN1, WFS1, WHRN, WIPF1, WWOX, XDH, XK, XPNPEP3, XYLT2, YARS2, YIF1A, YIPF1, YIPF2, YIPF3, YIPF4, YIPF6, YKT6, YME1L1, YWHAB, YWHAE, YWHAG, YWHAZ, ZDHHC15, ZDHHC16,
ZDHHC17, ZDHHC3, ZDHHC8, ZFYVE1, ZFYVE16, ZFYVE26, ZFYVE28, ZMPSTE24, ZNF713, ZNRF1, ZNRF2, ZW10
